GO term: extrinsic component of Golgi membrane
Species: Saccharomyces cerevisiae S288C
Database: Gene Ontology annotations
Description: The component of a Golgi membrane consisting of gene products and protein complexes that are loosely bound to one of its surfaces, but not integrated into the hydrophobic region.
Identifier: GO:0090498
Parent terms: is a extrinsic component of organelle membrane; part of Golgi membrane
Aspect: cellular component
Evidence codes: NAS non-traceable author statement

Complexes and other annotated entities (1):
- COG Golgi transport complex: located in, NAS PMID:15932880
